Organism: Candida tropicalis MYA-3404
Source: Gene Ontology annotations
Aspect: biological process
Evidence codes: IEA electronic annotation

Genes annotated directly (3):
- CTRG_02518 (uncharacterized protein): acts upstream of or within, IEA
- CTRG_00648 (uncharacterized protein): acts upstream of or within, IEA
- CTRG_04036 (uncharacterized protein): acts upstream of or within, IEA

GO term: mitochondrion localization
Any process in which a mitochondrion or mitochondria are transported to, and/or maintained in, a specific location within the cell.
Identifier: GO:0051646
Synonyms: establishment and maintenance of mitochondria localization; establishment and maintenance of mitochondrion localization; localization of mitochondria; localization of mitochondrion; mitochondria localization; mitochondrial localization
Parent terms: is a organelle localization
Child terms with annotated genes: mitochondrion distribution (1)
